Teratoma
Homo sapiens, Enrichr library Rare Diseases AutoRIF ARCHS4 Predictions

Set type: genes associated with a disease
Resource: https://amp.pharm.mssm.edu/geneshot/

Genes (200):
DHX37 ACIN1 TRIM28 PHRF1 HYOU1 INF2 PDIA4 APH1A MYBBP1A NACC1 LARP1 SURF4 ERF TTYH3 HCFC1 PDIA3 VCP ACTN4 DCAF15 ICMT CNOT1 SLC39A7 KIAA2013 AHCY ALDH4A1
HSD17B4 CD276 SRC CERS2 GANAB TEAD4 EIF3B ZC3H7B GAA ATXN7L3 CYFIP1 HIRA ZSCAN10 SSRP1 CLUH ZBTB12 GTF3C1 PODXL SDF4 PES1 CYP2S1 KDELR1 MLEC SND1 ABL1
NOP9 ARHGEF16 LRP5 NT5DC2 FUBP3 HNF4A CDC42BPB LASP1 SLC39A1 SEC61A1 ZDHHC5 WDR1 MMP15 CHMP4B TRAF7 VAV2 INCENP HNRNPAB ISY1-RAB43 FUS NECTIN2 RCC2 BAX AP1B1 LIN28A
LSR PRPF8 PLCB3 MGAT4B PBX2 EEF2 POR SUPT6H SERPINF2 DAZAP1 BAG6 SENP3 PCK2 ATXN2L DAG1 LMNB2 LAMP1 ITGB5 TJP2 NONO SLC39A14 EIF3C RAB17 KDM5C FGFR4
TAOK2 SEPTIN9 TKT PRRC2A BSG AKT1S1 HDGF TAF15 TM9SF4 NCLN PRPF19 PRKCSH PLXNB2 U2AF2 SRRT F2 POLRMT SCRIB HNRNPL SZRD1 TEAD2 UPF1 LRRC59 INTS1 BCAR1
NOMO1 GCN1 PGAM1 B4GALT5 SMPD4 DNM2 STRN4 CTNNA1 VARS1 ACLY LONP1 PACSIN2 GATAD2A COL18A1 HNRNPM SEMA4G NFE2L1 TRIP10 TMEM63B C4A NCOR2 WDR5 EPHB4 FSCN1 PDIA6
ABCC1 NELFB ARHGEF11 SMARCD1 SREBF2 GLDC RAD23B RRBP1 HNRNPUL1 SEPHS1 CLDN6 FADS2 FBXL19 ARHGEF10L GLUD1 KHSRP HDLBP PTBP1 TRIM71 SPINDOC LMNB1 CHERP FABP1 SMG5 MYBL2
F11R DOT1L P4HB LSS CALR MOGS EIF4G1 KLF16 STK24 RAVER1 CTNND1 FLII AP3D1 RAB35 NUCB1 KIFC1 CAD CCAR2 RAB5C DDX54 PSMD3 SCAF1 SLC4A2 ILF3 CARM1
